regulation of carbon utilization
Candida albicans SC5314, Gene Ontology annotations

Any process that modulates the frequency, rate, or extent of carbon utilization.

Identifier: GO:0043609
Parent terms: is a regulation of response to nutrient levels
Regulates: regulates carbon utilization
Aspect: biological process
Evidence codes: IGI genetic interaction; IMP mutant phenotype

Genes annotated directly (5):
- ADR1 (DNA-binding transcription factor): acts upstream of or within, IMP PMID:40497710
- SNF4 (AMP-activated serine/threonine-protein kinase regulatory subunit): acts upstream of or within, IGI PMID:38010000
- DEF1 (Def1p): acts upstream of or within, IMP PMID:40497710
- MIG1 (transcription factor): acts upstream of or within, IGI PMID:38010000
- MIG2: acts upstream of or within, IGI PMID:38010000
